GO term: protein-RNA complex assembly
Species: Canis lupus familiaris
Database: Gene Ontology annotations
Description: The aggregation, arrangement and bonding together of proteins and RNA molecules to form a ribonucleoprotein complex.
Identifier: GO:0022618
Synonyms: ribonucleoprotein complex assembly; RNA-protein complex assembly; RNP complex assembly
Parent terms: is a protein-containing complex assembly; is a protein-RNA complex organization; part of ribonucleoprotein complex biogenesis
Child terms with annotated genes: ribosomal large subunit assembly (30); ribosomal small subunit assembly (23); spliceosomal complex assembly (42); mRNA branch site recognition (3); generation of catalytic spliceosome for first transesterification step (2); generation of catalytic spliceosome for second transesterification step (2); formation of quadruple SL/U4/U5/U6 snRNP (75); spliceosomal snRNP assembly (110); spliceosomal conformational changes to generate catalytic conformation (4); small nucleolar ribonucleoprotein complex assembly (9); formation of translation preinitiation complex (10); formation of cytoplasmic translation initiation complex (14); mRNA splice site recognition (20); small-subunit processome assembly (3); RISC complex assembly (6); telomerase holoenzyme complex assembly (3)
Aspect: biological process
Evidence codes: IEA electronic annotation

Genes annotated directly: involved in, IEA (8):
A0A8I3ML69 A0A8I3MY50 LOC100684485 LOC119868360 RPL38 SHQ1 SNRPF STRAP

Further genes annotated to more specific terms (244):
EIF3K, MALSU1, DHX9, KHDC4, LUC7L2, CELF6, LOC119864807, MDN1, MCTS1, LOC608750, LOC119872764, Canis lupus familiaris (dog) U4 spliceosomal RNA (ENSCAFG00040024354.1, ENSCAFG00845030732.1), LOC119871735, DDX20, NAF1, NOA1, PRPF8, LOC119869948, A0A8I3NGL6, LOC119868749, TSNAX, LOC119868701, PRPF39, U2AF2, EIF2S3,
HSF4, PRPF31, ZNHIT6, USP24, SETX, LOC119867675, SLU7, RRP7, A0A8I3MN89, Canis lupus familiaris (dog) U4 spliceosomal RNA (ENSCAFG00845018348.1), MTG2, LOC119864074, SNRPD2, XRCC5, Canis lupus familiaris (dog) U4 spliceosomal RNA (ENSCAFG00030024910.1, ENSCAFG00040002305.1, ENSCAFG00845028032.1), CELF5, GEMIN7, CELF1, A0A8I3PBG7, RPS15, LOC119866782, SNRPD3, GEMIN4, LOC119866952, LOC119868684,
Canis lupus familiaris (dog) U4 spliceosomal RNA (ENSCAFG00030023841.1, ENSCAFG00845020220.1), EIF3E, LOC119868696, A0A8I3NKT5, DENR, SF3A1, CLP1, A0A8I3QX28, PUF60, DHX29, LOC119864049, DHX30, PIH1D1, LOC119872083, MCAT, SART3, LOC119866955, LOC119871384, SNRPC, GTPBP10, EIF3A, LOC119872439, LOC119868695, GTPBP6, Canis lupus familiaris (dog) U4 spliceosomal RNA (ENSCAFG00040024160.1, ENSCAFG00845020794.1),
LOC106559170, HTATSF1, LOC612587, AAR2, A0A8I3PBR0, Canis lupus familiaris (dog) U4 spliceosomal RNA (ENSCAFG00030010470.1, ENSCAFG00040020387.1, ENSCAFG00845015596.1), HSP90AA1, A0A8I3PI52, LOC119868680, MTG1, COIL, EIF3D, LOC119869640, A0A8I3PP26, NOP2, LOC119873509, SNRPG, EIF3J, LOC119869449, TARBP2, SMN, EIF3I, TRAF7, NSUN2, LOC119871727,
SRPK3, EIF3F, LOC119871695, EIF5, A0A8I3P279, CRNKL1, EIF3M, LOC119866784, GEMIN6, LOC119874103, Canis lupus familiaris (dog) U2 spliceosomal RNA (ENSCAFG00030024001.1, ENSCAFG00040018030.1, ENSCAFG00845015976.1), RPSA, LOC119873535, GEMIN2, LOC119870591, LOC487150, NOP53, CELF3, LOC119871734, LOC119869661, LUC7L3, LOC119864316, RPLP0, LOC119865469, RPS28,
LOC100856351, LOC119865476, AGO1, RBFA, RUVBL1, ISY1, EIF3L, LOC119874365, Canis lupus familiaris (dog) U4 spliceosomal RNA (ENSCAFG00845013338.1), RBM5, ERAL1, NCBP1, EIF2S2, LOC119873529, LOC119873150, MRM2, EIF3H, SNRPE, AGO2, A0A8I3Q9G0, Canis lupus familiaris (dog) U4 spliceosomal RNA (ENSCAFG00845010241.1), LOC119873454, RPF2, RSRP1, CELF4,
A0A8I3N3Q2, Canis lupus familiaris (dog) U4 spliceosomal RNA (ENSCAFG00030015545.1, ENSCAFG00845021102.1), LOC119865472, XAB2, SF3A2, SRSF10, SCAF11, Canis lupus familiaris (dog) U4 spliceosomal RNA (ENSCAFG00030017028.1, ENSCAFG00845001016.1), ABT1, LOC119865261, SFSWAP, PRPF18, MTIF2, TFB1M, LOC119867754, Canis lupus familiaris (dog) U4 spliceosomal RNA (ENSCAFG00040006428.1, ENSCAFG00845001091.1), LOC100856299, RRS1, YJU2, NVL, LOC119869947, LOC119869641, PRKDC, SRPK1, LOC119865492,
CD2BP2, METTL17, Canis lupus familiaris (dog) U4 spliceosomal RNA (ENSCAFG00040007190.1, ENSCAFG00845010912.1), FASTKD2, Canis lupus familiaris (dog) U4 spliceosomal RNA (ENSCAFG00845028186.1), MRTO4, SF3B1, LOC111098242, LOC119866954, PWP2, GEMIN5, NOPCHAP1, LOC119864825, BOP1, LOC119869445, LOC119866009, DDX28, MRM3, SNRPB, A0A8I3S9X7, Canis lupus familiaris (dog) U4 spliceosomal RNA (ENSCAFG00030015098.1, ENSCAFG00030015110.1, ENSCAFG00040009057.1, ENSCAFG00845006766.1), PRMT7, LOC119867677, EIF2D, PRMT5,
PIH1D2, LOC119868697, EIF3B, LOC119872045, SRSF6, LOC119873522, Canis lupus familiaris (dog) U4 spliceosomal RNA (ENSCAFG00030010736.1, ENSCAFG00845020531.1), LOC119881738, RPS19, A0A8I3NXS2, LOC119872759, A0A8I3PIG4, RPS14, A0A8I3P308, BRIX1, LOC119868623, SNRPD1, LOC119867240, SRPK2, PRPF6, EIF3G, DDX42, NLE1, LUC7L, PPAN,
GCFC2, TSSC4, RUVBL2, PRPF3, LOC119869642, LOC479795, LOC119866469, USP39, LOC119864841, LOC119873806, USP4, NUFIP1, CLNS1A, LOC119869450, LOC119867666, LOC119870588, LOC119866471, LOC119867241, A0A8I3PQX4
